Disease: X-linked intellectual disability due to GRIA3 anomalies
Species: Homo sapiens
Database: GenCC gene-disease validity submissions
Identifier: MONDO:0018222

Genes (1):
- GRIA3 (glutamate ionotropic receptor AMPA type subunit 3): supportive (x-linked, Orphanet) PMID:17989220
